Relations of Homo sapiens SREK1IP1 in curated interaction databases, through Pathway Commons

SREK1IP1 interacts with AGPAT3 (IntAct/BioGRID) [PMID 32296183]; ANO7 (BioGRID) [PMID 32176628]; BPIFA1 (BioGRID) [PMID 33961781]; C1orf131 (IntAct/BioGRID) [PMID 28514442]; CCNF (BioGRID) [PMID 36114006]; CCNL1 (IntAct/BioGRID) [PMID 32296183]; CEP135 (IntAct/BioGRID) [PMID 26638075]; CSNK2A1 (IntAct/BioGRID) [PMID 28514442, 33961781]; CSNK2A2 (IntAct/BioGRID) [PMID 28514442, 33961781]; CSNK2B (BioGRID) [PMID 33961781]; CT45A1 (IntAct/BioGRID) [PMID 32296183]; DDIT4L (IntAct/BioGRID) [PMID 32296183]; DDRGK1 (BioGRID) [PMID 32160526]; DDX39A (BioGRID) [PMID 32393512]; EEF1A2 (IntAct/BioGRID) [PMID 28514442, 33961781]; ELOA2 (IntAct/BioGRID) [PMID 32296183]; FGF10 (IntAct/BioGRID) [PMID 32296183]; FHIP1A (IntAct) [PMID 34882091]; FHIP2B (IntAct) [PMID 34882091]; FTL (IntAct/BioGRID) [PMID 28514442, 33961781]; GATAD1 (BioGRID) [PMID 26841866]; GTF2H4 (IntAct/BioGRID) [PMID 32296183]; H2BC15 (IntAct/BioGRID) [PMID 32296183]; HOOK2 (IntAct) [PMID 34882091]; HPRT1 (IntAct/BioGRID) [PMID 32296183].
SREK1IP1 interacts with HSD17B14 (IntAct/BioGRID) [PMID 25416956, 31515488]; KPNA1 (IntAct/BioGRID) [PMID 28514442]; KPNA2 (BioGRID) [PMID 33961781]; KPNA5 (IntAct/BioGRID) [PMID 28514442, 33961781]; KPNA6 (IntAct/BioGRID) [PMID 28514442, 33961781]; LYAR (IntAct/BioGRID) [PMID 32296183]; MACROH2A1 (IntAct/BioGRID) [PMID 32296183]; MAP1A (IntAct/BioGRID) [PMID 28514442, 33961781]; MYC (BioGRID) [PMID 35013218]; MYCN (BioGRID) [PMID 35013218]; NKAP (IntAct/BioGRID) [PMID 28514442]; NKAPD1 (IntAct/BioGRID) [PMID 32296183]; NKAPL (IntAct/BioGRID) [PMID 32296183]; NME1 (IntAct/BioGRID) [PMID 25416956]; NOS1AP (IntAct/BioGRID) [PMID 28514442, 33961781]; NR2C2 (BioGRID) [PMID 30463901]; NUP153 (IntAct/BioGRID) [PMID 28514442, 33961781]; OFD1 (IntAct/BioGRID) [PMID 26638075]; PCM1 (IntAct/BioGRID) [PMID 26638075]; PPCDC (IntAct/BioGRID) [PMID 25416956]; PRPF40A (IntAct/BioGRID) [PMID 32296183]; PRR13 (IntAct/BioGRID) [PMID 30886144, 32296183]; PSME3 (BioGRID) [PMID 29934401]; RABL6 (IntAct/BioGRID) [PMID 28514442]; RAPGEF2 (IntAct/BioGRID) [PMID 26496610].
SREK1IP1 interacts with RBM39 (IntAct/BioGRID) [PMID 25416956]; RET (BioGRID) [PMID 26638075]; RNF151 (IntAct/BioGRID) [PMID 32296183]; RP9 (IntAct/BioGRID) [PMID 32296183]; RP9P (BioGRID) [PMID 25416956]; RPL9 (IntAct/BioGRID) [PMID 32296183]; RPL9P7 (IntAct/BioGRID) [PMID 32296183]; RPL9P8 (IntAct/BioGRID) [PMID 32296183]; SDCBP (IntAct/BioGRID) [PMID 25416956, 32296183]; SDCBP2 (IntAct/BioGRID) [PMID 25416956, 32296183]; SPMIP2 (IntAct/BioGRID) [PMID 32296183]; SRRM2 (IntAct/BioGRID) [PMID 28514442]; STAC3 (IntAct/BioGRID) [PMID 25416956, 32296183]; TCAF1 (IntAct/BioGRID) [PMID 28514442, 33961781]; THAP1 (IntAct/BioGRID) [PMID 32296183]; UBE2O (BioGRID) [PMID 36273042]; ZRANB1 (BioGRID) [PMID 35944360].